Organism: Homo sapiens
Source: ChEA3 tissue library, heart
Content: genes co-expressed with the factor in samples of this tissue

Co-expressed genes (300):
RP11-354K4.1, SNHG33, DNAJB5P1, TNFSF13B, RP11-358L22.2, GPR35, CHST5, RP11-43P5.1, GPR85, PPM1N, GBP1P1, DBP, PUS1, RANBP1, C12orf57, HMGN1P14, CSKMT, AD000671.6, SLC9B1, SEMA4A, RFESD, LNP1, RBMX, CTD-2554C21.1, NEK8,
EIF1AX, ABCB5, IL32, SFT2D3, CDKL1, CTC-454I21.3, RP11-628J14.1, UBAP2, SEPTIN1, EIF4A2, TAF1L, UST, AC104389.1, PMS2P7, SCUBE2, MRPL55, PCNX2, SDR42E2, TUBA5P, CTD-2006C1.13, RNF43, MTND5P12, ADRB2, RP11-113I24.1, PMS2P2,
H2BC6, CYB5D2, RP11-701H24.9, SMIM11B, RMND5B, NOP58, RP11-478C6.1, CCDC90B, AC004386.4, ZNF628, B9D1, CLDND2, ZNF324B, SETP5, UBTFL11, RP11-154D6.2, ARIH2OS, MAGED4, C2CD4B, TNFSF9, WBP1, RP11-618P17.4, AC004980.7, CMB9-22P13.1, DKC1,
H2BC15, ZNF830, MTHFD2P1, SLU7, AHSP, SLC60A2P1, SEPTIN7P9, SCRT1, EMX2, RHOXF2B, RP11-540D14.8, RPL7AP64, ETV2, ING1, MRPS14, RPL23A, ZNRD2, TRMT10A, RP11-475E11.9, RETN, C18orf32, TMEM45B, CCNK, MRPL37P1, ANKRD34A,
ZSCAN23, PSG2, RPS3AP46, COX7C, CHST8, IHO1, RP11-578F21.6, P2RY13, MISP, METTL14, AGTR2, CCT6B, IP6K2, H2BC8, SNHG32, H4C15, RP11-93O17.2, PABIR3, TRO, PROCA1, DNAJC17, CTD-2192J16.24, C19orf81, RPS2P45, BLTP3A,
DDX39B, HIGD2B, C19orf48P, H3C10, CHUK, CCAR1, NAP1L5, PXT1, CATIP, NDUFA2, EPB42, LEKR1, C17orf67, GDF9, TRIML2, ZBED8, RPL7P9, CD69, MRPS28, SUMO2P17, POP4, ZNF547, IGKV3D-15, IL23A, GPR21,
FAM110B, PMS2P1, KLHL35, ST20-MTHFS, CCDC134, H2AC25, CDNF, RP11-114H7.1, CEP83, RBM14-RBM4, PDCD7, ZFAND1, SLC16A14, SUGP1, H4C16, HELZ2, LINC03042, CCDC142, AC074367.1, UBTFL9, ANKRD37, RPS29, CDPF1, EAPP, HNRNPA1P12,
PMS2CL, TTC33, ZNF586, ARHGEF40, RPP30, MS4A10, ACTL10, WDR74, TOR2A, TLE4, RBX1, AC003682.17, PLAG1, FDXACB1, KRT10-AS1, CD3G, LPXN, PPM1D, CCNB3, RPL14P1, C14orf119, SLC23A1, SIX3, TTC39C, RAD51AP2,
CTD-3105H18.16, PTPRR, TMEM223, ABCF3, RP11-79P5.10, BOLA1, ZC2HC1C, PEX39, DUSP15, CNR2, ZGPAT, C2, BIN3, RASD1, H3C6, RP11-1099M24.7, C10orf62, GRAMD4P3, IL5RA, PDGFA, SLC35G6, ID2, HTATSF1P1, TIMM8A, DNAI7,
CETN3, HSD17B7P2, SPATA1, CCDC163, QRICH1, USP43, ZNF599, C19orf73, ELL2P1, NDUFS7, GDPGP1, ID1, U91328.2, HSD17B7, GADD45B, SHF, PPFIA3, BRD2, DAAM1, RCC1, CTD-2370N5.3, DNAJB12, H2BP2, SI, DBF4P1,
RDH11, C11orf91, SFXN5, CTC-325H20.7, H4C11, HELQ, KRT20, RPL32, MFSD8, RP11-460G11.2, RP5-1049N15.2, RP11-324H7.1, TMEM253, ATRAID, TAF12, PTGES3L-AARSD1, RP11-211G3.2, COG8, TP53TG5, PIGR, CDADC1, H2AC17, H4C9, NIFKP4, H3C8,
TMEM78, NCR1, CCDC127, H2BC7, PRAC2, BTBD9, LIMS4, CXorf65, H2BC12L, POLR2G, NUDT13, RP4-613B23.5, RP11-365F18.3, RP11-277P12.6, LPAR4, RP11-497H16.8, RP11-108F13.2, AC006033.22, CT476828.20, RLN2, TPM3P7, AL928654.7, RLN1, COQ10B, HNRNPA1P73

Transcription factor: HES1 (hes family bHLH transcription factor 1)
